Relations of Homo sapiens GPRC5D in MSigDB transcription factor motif sets, through Pathway Commons

GPRC5D has its expression controlled by GFI1; MIF; SMAD1; SP1; STAT4.